Disease: inclusion body myopathy with Paget disease of bone and frontotemporal dementia
Species: Rattus norvegicus
Database: Alliance of Genome Resources disease annotations
Description: A syndrome that is characterized by progressive proximal muscle weakness, steolytic bone lesions consistent with Paget disease, and frontotemporal dementia and has material basis in mutation in the valosin containing protein.
Identifier: DOID:0050881
Synonyms: IBMPFD; INCLUSION BODY MYOPATHY WITH EARLY-ONSET PAGET DISEASE AND FRONTOTEMPORAL DEMENTIA; inclusion body myopathy with early-onset Paget disease of bone and-or frontotemporal dementia; inclusion body myopathy with Paget's disease of bone and frontotemporal dementia; Inclusion Body Myopathy with Paget Disease of Bone and-or Frontotemporal Dementia; Lower Motor Neuron Degeneration With Paget-Like Bone Disease
Parent terms: is a limb-girdle muscular dystrophy; is a syndrome; is a inclusion body myositis; is a Paget disease of bone; is a frontotemporal dementia
Child terms with annotated genes: inclusion body myopathy and brain white matter abnormalities (1); inclusion body myopathy with early-onset Paget disease of bone with or without frontotemporal dementia 2 (1); inclusion body myopathy with early-onset Paget disease of bone with or without frontotemporal dementia 1 (1); inclusion body myopathy with early-onset Paget disease of bone with or without frontotemporal dementia 3 (4)
Evidence codes: IEA electronic annotation

Associated genes (10):
- Egf (epidermal growth factor): marker via orthology, IEA based on EGF (Hsa)
- Tnf (tumor necrosis factor): marker via orthology, IEA based on TNF (Hsa)
- LOC100911361 (heterogeneous nuclear ribonucleoprotein A3-like): implicated via orthology, IEA based on Hrb98DE (Dme)
- Hnrnpa3 (heterogeneous nuclear ribonucleoprotein A3): implicated via orthology, IEA based on Hrb98DE (Dme)
- Vcp (valosin-containing protein): implicated via orthology, IEA based on CDC48 (Sce), TER94 (Dme), VCP (Hsa), Vcp (Mmu)
- Hnrnpa1-ps20 (heterogeneous nuclear ribonucleoprotein A1, pseudogene 20): implicated via orthology, IEA based on Hrb98DE (Dme)
- Hnrnpa2b1 (heterogeneous nuclear ribonucleoprotein A2/B1): implicated via orthology, IEA based on HNRNPA2B1 (Hsa), Hrb98DE (Dme)
- LOC120096281 (heterogeneous nuclear ribonucleoprotein A3-like): implicated via orthology, IEA based on Hrb98DE (Dme)
- Hnrnpa1 (heterogeneous nuclear ribonucleoprotein A1): implicated via orthology, IEA based on HNRNPA1 (Hsa), Hrb98DE (Dme)
- Psmc5 (proteasome 26S subunit, ATPase 5): implicated via orthology, IEA based on RPT6 (Sce)

Further genes annotated to more specific terms (4):
- Hnrnpab (heterogeneous nuclear ribonucleoprotein A/B)
- Anxa11 (annexin A11)
- Msi1 (musashi RNA-binding protein 1)
- Msi2 (musashi RNA-binding protein 2)
